Regulator (lncRNA or gene): LINC00458 (long independently transcribed non-coding RNA 458)
Species: Homo sapiens
Database: LncTarD

Positively regulated targets (1):
- BMF (Bcl2 modifying factor): Diabetes mellitus, ceRNA(miR-34c-5p), calcium signaling pathway(+);cell senescence(+); PMID 30654331
